Gene set: DPH3
Species: Homo sapiens
Database: Harmonizome dataset Pathway Commons Protein-Protein Interactions
Description: diphthamide biosynthesis 3. This gene encodes a CSL zinc finger-containing protein that is required for dipthamide biosynthesis. The encoded protein is necessary for the initial step in the modification of a histidine residue in elongation factor-2 to diphthamide. This modified residue is a target for ADP ribosylation by the bacterial toxins diphtheria toxin and Pseudomonas exotoxin A. Alternative splicing results in multiple transcript variants that encode the same isoform. [provided by RefSeq, Feb 2009] (NCBI Entrez Gene Database, 285381)
Link: http://www.ncbi.nlm.nih.gov/gene/285381
Set type: interacting protein
Association: protein-protein associations from low-throughput or high-throughput protein-protein interaction data
Measurement: association by data aggregation

Genes (3):
- ADIPOR1 (adiponectin receptor 1)
- RPL8 (ribosomal protein L8)
- SERGEF (secretion regulating guanine nucleotide exchange factor)
